Organism: Homo sapiens
Source: Human Phenotype Ontology gene annotations

Genes with this phenotype in their diseases (2):
- SRD5A2 (steroid 5 alpha-reductase 2): 46,XY disorder of sex development due to 5-alpha-reductase 2 deficiency (OMIM:264600)
- LHB (luteinizing hormone subunit beta): hypogonadotropic hypogonadism 23 with or without anosmia (OMIM:228300, 1/1)

Phenotype: Decreased circulating dihydrotestosterone concentration
A reduced concentration of dihydrotestosterone in the blood circulation.
Identifier: HP:0033810
Parent terms: is a Decreased circulating androgen concentration
